microRNA set: cellular component
Organism: Mus musculus
Source: miEAA, miRPathDB GO Cellular component mature

microRNAs (22):
mmu-miR-100-3p, mmu-miR-1191b-3p, mmu-miR-1224-5p, mmu-miR-126a-5p, mmu-miR-133b-3p, mmu-miR-151-3p, mmu-miR-151-5p, mmu-miR-186-5p, mmu-miR-1894-3p, mmu-miR-1960, mmu-miR-206-3p, mmu-miR-369-5p, mmu-miR-378b, mmu-miR-463-3p, mmu-miR-466b-5p, mmu-miR-466c-5p, mmu-miR-466o-5p, mmu-miR-5122, mmu-miR-700-3p, mmu-miR-7085-3p, mmu-miR-713, mmu-miR-9768-3p
